Gene list: RORB+ LNX2+ Layer 3-5 Glutamatergic Neuron CL0000679
Species: Homo sapiens
Database: Enrichr library Azimuth Cell Types 2021
Set type: marker genes of a cell type
Resource: https://azimuth.hubmapconsortium.org/

Genes (10):
- CHN2 (chimerin 2)
- TAFA1 (TAFA chemokine like family member 1)
- LNX2 (ligand of numb-protein X 2)
- GRM7 (glutamate metabotropic receptor 7)
- PCP4 (Purkinje cell protein 4)
- NTM (neurotrimin)
- CADPS2 (calcium dependent secretion activator 2)
- RGS6 (regulator of G protein signaling 6)
- COL11A1 (collagen type XI alpha 1 chain)
- LRRK1 (leucine rich repeat kinase 1)
